Organism: Homo sapiens
Source: Enrichr library Orphanet Augmented 2021
Set type: genes associated with a disease
Resource: http://www.orphadata.org/

Genes (101):
ABCA2, ABL1, ACAP3, AGRN, ANKRD52, ANO8, AP3D1, ATN1, ATXN2L, BCL9L, BRF1, BTBD2, CEP131, CHD3, CIC, CICP14, CIZ1, CLSTN1, CLUH, CPSF1, CRAMP1, CUL7, DVL3, EP400, ERF,
FASN, FBRS, FBXL19, FOXK2, FOXP4, GBF1, GIT1, GTF3C1, HCFC1, IFT140, INPP5E, INTS1, IRF2BP1, KIFC2, KLC2, KMT2D, LLGL1, MAPK8IP3, MAST2, MEGF8, MINK1, MLLT1, MPRIP, MTA1, MTCL2,
MTSS2, NACC1, NCOR2, NEURL4, NPHP4, NUMA1, PCNX3, PIP5K1C, PKD1, PKD1P1, PLEC, PLXNA1, POLR2A, POM121, PRKCSH, PRPF8, PRR12, PRRC2A, PRRC2B, PTPN23, RABL6, RAI1, RAVER1, REXO1, RPTOR,
SAMD4B, SBF1, SCAF1, SCRIB, SEC16A, SETD1A, SGSM2, SIPA1L3, SNAPC4, SRCAP, SREBF2, SRRM2, SYMPK, TAOK2, TBC1D9B, TMEM94, TNPO2, TNRC18, TRRAP, TSC2, WIZ, ZC3H7B, ZDHHC8, ZNF512B, ZNF777,
ZNF865

Gene set: 17p11.2 microduplication syndrome ORPHA:1713
